# SP2 (part 1 of 2)

Organism: Homo sapiens
Source: Harmonizome dataset ENCODE Transcription Factor Targets
Set type: transcription factor
Association: target gene-transcription factor associations by binding of transcription factor near transcription start site of gene
Measurement: transcription factor DNA-binding by ChIP-seq

Sp2 transcription factor. This gene encodes a member of the Sp subfamily of Sp/XKLF transcription factors. Sp family proteins are sequence-specific DNA-binding proteins characterized by an amino-terminal trans-activation domain and three carboxy-terminal zinc finger motifs. This protein contains the least conserved DNA-binding domain within the Sp subfamily of proteins, and its DNA sequence specificity differs from the other Sp proteins. It localizes primarily within subnuclear foci associated with the nuclear matrix, and can activate or in some cases repress expression from different promoters. [provided by RefSeq, Jul 2008] (NCBI Entrez Gene Database, 6668)

Genes (3738):
AAAS, AAMDC, AAMP, AARS1, AARS2, AASDHPPT, ABAT, ABCA11P, ABCA7, ABCB10, ABCB7, ABCB8, ABCC10, ABCD4, ABCF2, ABHD17A, ABHD17B, ABHD2, ABHD8, ABL1, ABL2, ABT1, ABTB2, ACAA1, ACAP2,
ACAT2, ACBD3, ACBD7, ACLY, ACO1, ACO2, ACOT8, ACOX1, ACSF2, ACSS2, ACTB, ACTL6A, ACTL6B, ACTMAP, ACTN1, ACTN3, ACTR1A, ACTR1B, ACTR2, ACTR6, ACYP1, ADAD2, ADAMTS17, ADAMTS4, ADAMTS9,
ADAMTS9-AS2, ADARB1, ADD1, ADGRF3, ADH4, ADH5, ADIPOR1, ADISSP, ADK, ADORA2B, ADPRM, ADPRS, ADRM1, ADSL, AEN, AFG2B, AFMID, AGBL5, AGFG1, AGFG2, AGO1, AGPAT1, AGRN, AHCYL2, AHDC1,
AIF1L, AIMP2, AIP, AIRIM, AK2, AK9, AKAP13, AKAP17A, AKAP5, AKAP8, AKAP8L, AKIRIN2, AKT1S1, AKT2, AKTIP, ALAD, ALDH1B1, ALDH4A1, ALDH6A1, ALG11, ALG12, ALG3, ALG5, ALG8, ALKBH4,
ALKBH5, ALKBH6, ALKBH7, ALYREF, AMD1, AMDHD2, AMER1, AMFR, AMMECR1L, AMOT, ANAPC11, ANAPC15, ANAPC5, ANGEL1, ANKHD1, ANKHD1-EIF4EBP3, ANKMY1, ANKMY2, ANKRD11, ANKRD16, ANKRD24, ANKRD27, ANKRD28, ANKRD30BL, ANKRD34A,
ANKRD36, ANKRD39, ANKRD40, ANKRD46, ANKRD49, ANKRD54, ANKS3, ANKZF1, ANO10, ANO8, ANP32A, ANP32E, ANTKMT, ANXA2, ANXA7, AP1AR, AP1S2, AP2A1, AP2B1, AP2S1, AP3D1, AP3M1, AP3M2, AP4B1, AP4M1,
AP5Z1, APC2, APEH, API5, APLP2, APMAP, APOM, APPL1, AQP3, AQR, ARAF, ARB2A, ARF4, ARFGAP1, ARFGAP2, ARFIP1, ARFRP1, ARHGAP19, ARHGAP19-SLIT1, ARHGAP21, ARHGAP33, ARHGDIG, ARHGEF1, ARHGEF10, ARHGEF18,
ARID1A, ARID3B, ARID4A, ARID4B, ARID5A, ARK2N, ARL13B, ARL14EP, ARL16, ARL17A, ARL2, ARL2-SNX15, ARL2BP, ARL4A, ARL5C, ARL6IP1, ARL6IP6, ARL8B, ARMC6, ARMH1, ARPC3, ARRB2, ARRDC1-AS1, ARRDC4, ARV1,
ARVCF, ASB16-AS1, ASB3, ASB6, ASF1A, ASF1B, ASL, ASPH, ASPM, ASXL1, ATAD2B, ATAD3B, ATF2, ATF4, ATF6B, ATF7, ATF7IP2, ATG101, ATG16L1, ATG2A, ATG9A, ATM, ATP13A2, ATP1A3, ATP2A1,
ATP5F1B, ATP5F1C, ATP5F1D, ATP5F1E, ATP5IF1, ATP5MC1, ATP5MC2, ATP5MJ, ATP5MK, ATP5PD, ATP6AP1, ATP6AP2, ATP6V0A2, ATP6V0B, ATP6V0D1, ATP6V1D, ATP6V1E1, ATP6V1G2, ATP6V1H, ATP7B, ATPAF2, ATR, ATXN1L, ATXN2L, ATXN3,
AURKA, AURKAIP1, AVL9, AZIN1, B3GALT4, B3GAT3, B4GALT7, B9D1, B9D2, BABAM1, BACC1, BAD, BAG4, BAHD1, BAIAP2, BAK1, BAMBI, BANF1, BANP, BAX, BAZ1B, BAZ2A, BBIP1, BBS10, BBS12,
BBX, BCAS3, BCAT2, BCKDHB, BCL10, BCL2L1, BCL2L11, BCL7B, BCLAF1, BCR, BCS1L, BEND4, BET1L, BFAR, BICD2, BICRA, BLM, BLOC1S1, BLOC1S1-RDH5, BLOC1S3, BLTP2, BMAL1, BMP6, BNIP3L, BOLA2,
BOLA2B, BOLA3, BOLA3-DT, BOP1, BORA, BORCS6, BPGM, BRCA1, BRCA2, BRD7, BRINP2, BRIP1, BRIX1, BRMS1L, BRPF3, BRWD1, BRWD3, BSDC1, BTD, BTG1, BUB3, BUD23, BYSL, BZW2, C11orf24,
C11ORF48, C11orf65, C11orf68, C12orf57, C12orf60, C12orf75, C15orf40, C18ORF21, C18orf32, C19orf25, C19orf44, C19orf47, C19orf48P, C19orf53, C19orf73, C1GALT1C1, C1orf159, C1orf52, C1orf74, C1QBP, C1QTNF6, C21orf58, C22orf39, C2CD2L, C2orf42,
C4orf46, C5orf22, C5orf34, C6orf52, C7orf57, C8orf33, C8orf76, C9orf78, C9orf85, CAB39, CAB39L, CABLES2, CACNA1G, CACTIN, CACYBP, CADM2, CAGE1, CALM2, CALR, CALR3, CALU, CAMKK1, CAMTA1, CAMTA2, CAND1,
CANX, CAP1, CAPSL, CAPZA1, CASP2, CASP8AP2, CASP9, CAT, CATSPER2P1, CATSPERG, CBLB, CBLL1, CBLN1, CBS, CBX5, CBX8, CCAR2, CCDC102A, CCDC116, CCDC12, CCDC121, CCDC134, CCDC137, CCDC146, CCDC148,
CCDC15, CCDC159, CCDC167, CCDC174, CCDC180, CCDC25, CCDC28A, CCDC32, CCDC51, CCDC59, CCDC61, CCDC71, CCDC8, CCDC82, CCDC85C, CCDC90B, CCNB1, CCNB2, CCNC, CCND3, CCNF, CCNG1, CCNK, CCNL2, CCNYL1,
CCP110, CCSAP, CCT3, CCT6A, CCT6A2P, CCT7, CCZ1B, CD2BP2, CD320, CD63, CD82, CDC20, CDC23, CDC25A, CDC25C, CDC27, CDC37, CDC42BPG, CDC42EP1, CDC45, CDC50A, CDC6, CDCA2, CDCA3, CDCA4,
CDCA8, CDH1, CDH15, CDIPT, CDK12, CDK13, CDK16, CDK19, CDK2AP2, CDK4, CDK5R2, CDK5RAP3, CDKL2, CDKL5, CDKN2D, CDKN3, CDNF, CDPF1, CDR2, CDS2, CEBPG, CELSR3, CENPA, CENPF, CENPK,
CENPM, CENPO, CEP104, CEP120, CEP131, CEP152, CEP162, CEP164, CEP192, CEP20, CEP44, CEP57, CEP68, CEP83, CEP85, CEP89, CERS6, CETN1, CETN2, CETN3, CETN4P, CFAP161, CFAP184, CFAP20, CFAP298,
CFAP36, CFAP410, CFAP43, CFDP1, CGRRF1, CHAC1, CHAF1A, CHCHD2, CHCHD3, CHCHD5, CHCHD7, CHD6, CHD8, CHEK1, CHEK2, CHFR, CHKA, CHKB, CHKB-CPT1B, CHLSN, CHPF2, CHST2, CHSY1, CHTF18, CIAO1,
CIAO2A, CIC, CINP, CIPC, CIRBP, CIRBP-AS1, CIT, CKAP2L, CKS1B, CLASP1, CLCC1, CLCN6, CLEC16A, CLN3, CLNS1A, CLP1, CLSPN, CLSTN3, CLTA, CLTB, CLTC, CLUHP3, CNDP2, CNEP1R1, CNNM2,
CNNM3, CNOT1, CNOT12, CNOT3, CNOT8, CNPY3, CNST, CNTN1, COA1, COA4, COA6, COASY, COG2, COG3, COG8, COIL, COL5A1, COMMD4, COMMD5, COMMD9, COMT, COPA, COPE, COPG2, COPS3,
COPS4, COPS5, COPS7A, COPS8, COPS9, COPZ1, COQ4, COQ6, COQ7, COQ8A, COQ8B, CORO1C, CORO7, CORO7-PAM16, COTL1, COX14, COX17, COX4I1, COX5B, COX6B1, COX7A2, COX8A, CPD, CPS1, CPSF7,
CPTP, CR1L, CRBN, CRCP, CREB3, CREB3L2, CREB3L3, CREB3L4, CREBRF, CREG1, CRELD1, CRELD2, CRIPT, CRKL, CRLF3, CRNDE, CROT, CRY1, CRY2, CRYZL1, CS, CSE1L, CSKMT, CSNK1G1, CSNK2A2,
CSPP1, CSTB, CSTF1, CT55, CTDSPL, CTH, CTNNBIP1, CTNS, CTPS1, CTSA, CTSH, CTTNBP2NL, CTU2, CUEDC2, CUL3, CUTA, CWC15, CXXC1, CYB561A3, CYB561D1, CYB5A, CYB5B, CYB5R5, CYLD, CYP2R1,
CYP2U1, CYREN, CYRIA, CYSRT1, CYTH2, DACH2, DACT3, DALRD3, DANCR, DAPK3, DAZAP2, DBP, DBT, DCAF10, DCAF11, DCAF15, DCAF16, DCAF17, DCAF4, DCAF7, DCAKD, DCBLD2, DCK, DCLRE1B, DCLRE1C,
DCP1A, DCPH1, DCTN2, DCTN3, DCTN4, DCTPP1, DCUN1D4, DCUN1D5, DCXR, DDA1, DDB1, DDIT3, DDIT4, DDOST, DDX10, DDX11, DDX12P, DDX18, DDX23, DDX24, DDX39A, DDX41, DDX46, DDX49, DDX50,
DDX54, DDX6, DEF8, DELE1, DENND2C, DENND4A, DENND4B, DENND6B, DENR, DEPDC4, DEPDC5, DERL1, DERL2, DERL3, DESI1, DET1, DEXI, DFFB, DGCR2, DGCR8, DHCR24, DHCR7, DHODH, DHRS2, DHRS4,
DHRS4-AS1, DHRS4L1, DHRS7B, DHTKD1, DHX30, DHX35, DHX38, DHX57, DHX8, DIABLO, DIAPH1, DIAPH3, DIDO1, DIP2A, DIS3, DISP1, DLGAP5, DLK2, DMAC2, DMAC2L, DMAP1, DMTF1, DMWD, DMXL1, DNAAF19,
DNAAF3, DNAAF8, DNAI3, DNAJA1, DNAJB1, DNAJB11, DNAJB5, DNAJB9, DNAJC1, DNAJC11, DNAJC14, DNAJC16, DNAJC27, DNAJC27-AS1, DNAJC3, DNAJC30, DNAJC7, DNAJC8, DNAL4, DNLZ, DNM2, DNPEP, DOCK4, DOLPP1, DPCD,
DPF3, DPH2, DPH3, DPH7, DPM1, DPP3, DPP8, DPP9, DPY19L3, DPY19L4, DRAP1, DRC10, DRC12, DRC2, DRC3, DRC9, DRG1, DROSHA, DSCR4, DSCR8, DTWD1, DUSP1, DUSP10, DUSP12, DUSP23,
DUSP28, DUSP7, DYNC2I2, DYNLRB1, DYNLT2B, DYRK1A, DYRK1B, E2F1, E2F3, E2F7, E2F8, EARS2, EBAG9, EBP, ECE1, ECE2, ECSIT, EDA, EDEM3, EDF1, EEA1, EEF1A1, EEF1AKMT2, EEF1AKMT3, EEF1D,
EEF1E1, EEF1E1-BLOC1S5, EEF1G, EEIG1, EFCAB11, EFNB2, EFTUD2, EGR1, EHD1, EHD4, EHMT1, EI24, EIF1, EIF1AD, EIF1B, EIF2AK3, EIF2B1, EIF2B2, EIF2B4, EIF2B5, EIF2S1, EIF3CL, EIF3G, EIF3J, EIF4A1,
EIF4G2, EIF4H, EIF5, EIF5A, EIF5B, EIF6, ELAC1, ELAC2, ELAVL1, ELAVL2, ELAVL3, ELK1, ELL, ELMO2, ELMOD2, ELOC, ELP4, ELP6, EMC1, EMC2, EMC3, EMC7, EMC8, EMC9, EMG1,
EML2, ENGASE, ENHO, ENO1, ENO1-AS1, ENOPH1, ENPP5, ENSA, ENTPD3-AS1, ENTPD7, EPB41, EPB41L4A-AS1, EPCIP-AS1, EPHA7, EPHB3, EPM2AIP1, ERAL1, ERAP1, ERBB2, ERC2, ERCC1, ERCC2, ERCC3, ERCC5, ERCC6L2,
ERCC6L2-AS1, ERCC8, ERF, ERG28, ERGIC1, ERGIC3, ERH, ERI3, ERICH1, ERLEC1, ERP29, ERRFI1, ERV3-1, ERVK13-1, ESCO2, ESR2, ESRP2, ESS2, ESYT1, ESYT2, ETAA1, ETF1, ETFB, ETFDH, ETV5,
EVI5L, EXD3, EXOC1, EXOC4, EXOC7, EXOSC3, EXOSC6, EXOSC8, EXPH5, EXT1, EXT2, F11R, F2, FAAP24, FAHD1, FAM111B, FAM117A, FAM117B, FAM120A, FAM120AOS, FAM133A, FAM133B, FAM156A, FAM161A, FAM161B,
FAM174C, FAM185A, FAM199X, FAM217B, FAM221B, FAM227B, FAM32A, FAM3C, FAM76A, FAM76B, FAM78A, FANCB, FANCF, FANCI, FANCM, FAR1, FARP2, FASN, FASTKD3, FAT4, FBH1, FBXL18, FBXL6, FBXL9P, FBXO11,
FBXO22, FBXO24, FBXO31, FBXO36, FBXO45, FBXO46, FBXO5, FBXO8, FBXW4P1, FCHO1, FCHSD1, FDFT1, FDXR, FER, FERRY3, FGD6, FGF22, FGFBP3, FH, FHIT, FHOD1, FIBCD1, FICD, FIG4, FIMP1,
FIRRM, FIS1, FIZ1, FKBP14, FKBP2, FKBP3, FKBP8, FKBPL, FLACC1, FLAD1, FLII, FLJ21408, FLJ22184, FLVCR1, FLVCR1-DT, FLYWCH2, FMC1, FMNL3, FN3KRP, FNBP4, FNTA, FOSB, FOXH1, FOXJ1, FOXK2,
FOXN2, FOXO1, FOXO3, FOXRED1, FREM2, FRG1, FRG1BP, FRMD5, FRS3, FRYL, FSIP1, FTL, FTSJ3, FUCA1, FUNDC1, FUT2BP, FUT8, FXR2, FYCO1, FYN, FYTTD1, FZD2, FZD4, FZD7, G2E3,
G3BP1, G6PC3, G6PD, GABARAP, GABARAPL2, GADD45B, GALNT10, GALNT18, GAN, GANAB, GAPVD1, GART, GAS2L3, GATAD2A, GATAD2B, GATD3, GBA1, GBA1LP, GBA2, GBF1, GCA, GCC2, GCDH, GCN1, GCSH,
GDAP2, GDE1, GDF11, GDI2, GEMIN7, GEMIN8, GEMIN8P4, GEN1, GET3, GET4, GFI1, GFM1, GFOD3P, GFPT1, GGA1, GGCT, GGPS1, GGT7, GHITM, GID4, GID8, GINS2, GINS4, GIPC1, GK5,
GLA, GLCCI1, GLCE, GLI4, GLIPR1L2, GLO1, GLRA3, GLRX5, GLS, GLS2, GLTP, GLUL, GM2A, GMEB1, GMNN, GMPPB, GNA11, GNA12, GNAI2, GNAS-AS1, GNAZ, GNB1L, GNG3, GNG7, GNL3L,
GNPTG, GOLGB1, GOLIM4, GOLPH3L, GOLT1B, GON7, GOPC, GORASP2, GOSR1, GOT1, GOT2, GP1BB, GPATCH2L, GPATCH4, GPBP1L1, GPC2, GPN1, GPN2, GPR108, GPR137, GPR137C, GPR155, GPR158, GPR180, GPR3,
GPR35, GPX1, GPX3, GPX4, GRK6, GRN, GRPEL1, GSK3B, GSTM2, GSTO2, GSTT1, GSTZ1, GTF2E1, GTF2H1, GTF2H3, GTF2I, GTF2IRD2, GTF2IRD2B, GTF3C1, GTF3C5, GTPBP1, GTPBP3, GTPBP4, GUCD1, GUCY1B1,
GUK1, GUSBP1, GUSBP2, GUSBP4, GYS1, H1-2, H1-4, H2AC11, H2AC13, H2AC17, H2AC19, H2AC4, H2AC6, H2AJ, H2AX, H2AZ1, H2AZ2, H2BC11, H2BC17, H2BC4, H2BC5, H3C1, H3C10, H3C14, H3C15,
H3C2, H4C1, H4C11, H4C12, H4C2, H4C3, H4C4, H4C9, HABP4, HACL1, HACL2, HAGH, HAPSTR1, HARS1, HARS2, HAT1, HAUS6, HAUS7, HAUS8, HBP1, HCCS, HCFC1R1, HCG25, HDAC1, HDAC11,
HDAC4, HDAC6, HDDC3, HDGFL2, HDIP1, HDLBP, HEBP2, HECTD3, HEMK1, HEMK2, HERC2, HERC2P2, HERC3, HERPUD1, HES1, HES4, HES6, HEXA, HEXA-AS1, HEXIM1, HEXIM2, HEY1, HEYL, HFM1, HGH1,
HGS, HIBADH, HIBCH, HIF1A, HIF1AN, HIF3A, HIKESHI, HINFP, HINT2, HINT3, HIP1, HIPK1, HIRA, HJURP, HK2, HLCS, HLTF, HMBOX1, HMBS, HMG20B, HMGB1, HMGB2, HMGCR, HMGCS1, HMGN1,
HMMR, HMOX2, HNMT, HNRNPA0, HNRNPA1, HNRNPA1P10, HNRNPA3, HNRNPAB, HNRNPC, HNRNPD, HNRNPDL, HNRNPF, HNRNPH2, HNRNPK, HNRNPLL, HNRNPR, HNRNPU, HNRNPUL1, HNRNPUL2, HNRNPUL2-BSCL2, HOMEZ, HOOK1, HOOK2, HOOK3, HOXC13,
HPCAL4, HPS5, HRAS, HS2ST1, HS3ST3B1, HSCB, HSD11B1L, HSD17B12, HSF1, HSF2, HSP90B1, HSPA14, HSPA1L, HSPA2, HSPA5, HSPA8, HSPB6, HSPD1, HSPE1, HSPE1-MOB4, HTT, HTT-AS, HYAL3, HYCC1, HYKK,
HYOU1, IARS2, IBA57, IBTK, ICAM4, ICAM5, ID1, ID2, IDH3A, IDH3G, IDI1, IER2, IER5, IER5L, IFFO1, IFI27L1, IFNGR1, IFT122, IFT27, IFT46, IFT56, IGF2R, IGFLR1, IGSF9, IGSF9B,
IK, IL10RA, IL11RA, IL40, IL6ST, ILF2, ILK, IMMP1L, IMMT, IMP3, INCENP, ING1, ING2, ING4, INHBE, INIP, INO80C, INPP5A, INPP5E, INPP5K, INTS1, INTS11, INTS3, INTS4, INTS8,
INTS9, IP6K1, IP6K2, IPO11, IPO4, IPO7, IPO9, IQGAP3, IQUB, IRF2, IRF8, IRS2, IRX3, IRX5, ISCA1, ISCA2, ISG20L2, ISOC2, ISY1, ISY1-RAB43, ITFG2, ITGB3, ITPKC, ITSN1, IVD,
IVNS1ABP, IZUMO4, JADE3, JAG2, JAGN1, JAKMIP1, JMJD4, JMJD6, JMJD8, JPT1, JPT2, JRK, JRKL, JUN, JUND, JUP, KANK3, KANSL2, KAT5, KAT6A, KAT6B, KAT7, KAT8, KATNAL2, KATNB1,
KATNBL1, KATNIP, KBTBD3, KBTBD8, KCNAB2, KCNC3, KCNJ10, KCNQ1OT1, KCTD18, KCTD2, KCTD5, KCTD7, KCTD9, KDM1A, KDM3A, KDM3B, KDM4A, KDM4B, KDM4D, KDM6A, KGD4, KHDC1, KHDC4, KHDRBS2, KHSRP,
KIAA0232, KIAA0319L, KIAA0513, KIAA1143, KIF11, KIF14, KIF15, KIF18B, KIF1B, KIF20B, KIF21B, KIF22, KIF24, KIFAP3, KIFC2, KIN, KLC4, KLF10, KLF11, KLF13, KLF5, KLF6, KLF7, KLHDC10, KLHDC2,
KLHDC3, KLHL11, KLHL12, KLHL22, KLHL24, KLHL25, KMT2E, KMT5A, KMT5C, KNSTRN, KNTC1, KPNA4, KPNB1, KRABD5, KRTCAP2, KYAT1, KYAT3, L2HGDH, L3MBTL2, LACTB2, LAMC3, LAMP1, LAMTOR2, LAMTOR4, LANCL1,
LAPTM4A, LAPTM5, LARS2, LAS1L, LATS1, LBR, LCA5, LCMT1, LDLR, LENG1, LENG8, LEO1, LETM2, LIN37, LIN52, LIN54, LINC00051, LINC00240, LINC00273, LINC00339, LINC00472, LINC01547, LINC02914, LIPT2, LIX1L,
LLGL1, LMAN2, LMAN2L, LMBR1L, LMBRD2, LMCD1, LMLN, LMNB1, LMNTD2, LMO4, LMOD1, LMTK2, LMTK3, LNP1, LNX2, LOC100129518, LOC100129917, LOC100130238, LOC100130417, LOC100130950, LOC100131691, LOC100133315, LOC100268168, LOC100288069, LOC100289361,
LOC100499484, LOC100506368, LOC100506804, LOC100507053, LOC100507217, LOC100507373, LOC100507462, LOC148413, LOC148709, LOC256880, LOC283194, LOC285074, LOC285484, LOC286190, LOC339807, LOC339874, LOC389247, LOC391322, LOC439994, LOC440600, LOC441242, LOC441666, LOC554206, LOC642236, LOC642361,
LOC642852, LOC644656, LOC644961, LOC645513, LOC646626, LOC648691, LOC652276, LOC727710, LOC728613, LOC728743, LOC728819, LOC729506, LOC730101, LONP2, LPCAT3, LPXN, LRATD1, LRCH4, LRIG1, LRIG2, LRP8, LRRC14, LRRC20, LRRC28, LRRC45,
LRRC47, LRRC56, LRRC59, LRRC8A, LRWD1, LSM1, LSM10, LSM4, LSM5, LTN1, LTV1, LUC7L2, LUZP6, LYAR, LYNX1, LYPLA2, LYRM7, LYST, LZIC, LZTFL1, LZTR1, LZTS2, MACIR, MACO1, MACROD2,
MAEA, MAF1, MAFA, MAGED1, MAGI1, MAGI3, MALAT1, MAML1, MAMSTR, MAN1A1, MANBAL, MANF, MAP1LC3B, MAP2K3, MAP3K11, MAP3K12, MAP3K14, MAP3K3, MAP3K9, MAP4, MAP4K2, MAP9, MAPK1, MAPK14, MAPK1IP1L,
MAPK7, MAPK8IP3, MAPK9, MAPT, MARCHF2, MARCHF3, MARCHF6, MARCHF8, MARK3, MARS1, MAST4, MATCAP1, MAVS, MBD2, MBD4, MBIP, MBOAT2, MBTPS2, MCEE, MCM10, MCM3, MCM5, MCM6, MCM7, MCM8,
MCOLN1, MCU, MDC1, MDH1, MDM4, MDN1, MDP1, ME2, MEA1, MEAK7, MECP2, MED11, MED15, MED19, MED20, MED23, MED25, MED29, MED30, MED4, MED7, MED8, MEF2D, MEGF8, MEGF9,
MEIS1, MEPCE, MEST, METAP1, METAP2, METRN, METTL1, METTL13, METTL14, METTL18, METTL23, METTL25, METTL25B, METTL27, METTL5, METTL8, METTL9, MEX3B, MEX3C, MFAP1, MFSD12, MGAT1, MGAT2, MGC72080, MGME1,
MIA3, MICALL2, MICOS13, MICU1, MIDN, MIEF2, MIER2, MIGA2, MIIP, MIPEP, MIR1181, MIR1306, MIR130B, MIR1539, MIR17, MIR17HG, MIR18A, MIR191, MIR210, MIR210HG, MIR22HG, MIR301B, MIR3124, MIR3188, MIR3190,
MIR3191, MIR3193, MIR320A, MIR3618, MIR3648-1, MIR3652, MIR3655, MIR3687-1, MIR425, MIR4258, MIR4442, MIR4449, MIR4461, MIR4469, MIR4470, MIR4479, MIR4482, MIR4519, MIR4638, MIR4761, MIR4779, MIR549A, MIR638, MIR639, MIR658,
MIR663A, MIR663B, MIR933, MIS12, MIS18BP1, MKKS, MKRN1, MKRN2, MLEC, MLH1, MLLT1, MLYCD, MMAB, MND1, MNMIP1, MNX1, MOB3A, MOCS3, MOGS, MON1B, MORC2, MORC3, MORF4L1, MORF4L2, MORN1,
MORN2, MOSMO, MOSPD1, MOSPD2, MOSPD3, MPC1, MPHOSPH10, MPHOSPH8, MPND, MPP1, MPRIP, MPV17, MPV17L2, MPZL1, MRE11, MRGBP, MRNIP, MROH1, MROH8, MRPL12, MRPL18, MRPL2, MRPL20, MRPL23, MRPL28,
MRPL32, MRPL37, MRPL4, MRPL40, MRPL43, MRPL47, MRPL51, MRPL55, MRPS10, MRPS12, MRPS18A, MRPS2, MRPS30, MRPS33, MRTFA, MRTO4, MSANTD4, MSH2, MSL3, MSMO1, MSRB1, MST1P2, MSTO1, MSTO2P, MSX1,
MTAP, MTCH1, MTDH, MTERF1, MTERF2, MTF1, MTFR1, MTFR1L, MTFR2, MTG1, MTHFD1, MTHFD2, MTHFR, MTMR12, MTMR14, MTMR4, MTOR, MTPN, MTR, MTRES1, MTRFR, MTRR, MTTP, MUS81, MVB12A

Link: http://www.ncbi.nlm.nih.gov/gene/6668
